19171046-tableS1a
Homo sapiens, Enrichr library GeneSigDB

Study: PMID:19171046
Set type: gene signatures transcribed from tables of published papers
Resource: https://pubmed.ncbi.nlm.nih.gov/22110038/

Genes (83):
- IGFBP1 (insulin like growth factor binding protein 1)
- AKR1C1 (aldo-keto reductase family 1 member C1)
- EPS8 (EGFR pathway substrate 8, signaling adaptor)
- GABRE (gamma-aminobutyric acid type A receptor subunit epsilon)
- HAPSTR1 (HUWE1 associated protein modifying stress responses)
- RPL23 (ribosomal protein L23)
- DACH1 (dachshund family transcription factor 1)
- RP11-572C15.3
- ZFYVE1 (zinc finger FYVE-type containing 1)
- GSTO1 (glutathione S-transferase omega 1)
- ATP5IF1 (ATP synthase inhibitory factor subunit 1)
- AKR1C3 (aldo-keto reductase family 1 member C3)
- SNORA72 (small nucleolar RNA, H/ACA box 72)
- COX8A (cytochrome c oxidase subunit 8A)
- PRKAB2 (protein kinase AMP-activated non-catalytic subunit beta 2)
- MCM7 (minichromosome maintenance complex component 7)
- CKB (creatine kinase B)
- PROSER1 (proline and serine rich 1)
- EEIG2 (EEIG family member 2)
- HMGN2 (high mobility group nucleosomal binding domain 2)
- GRIN2C (glutamate ionotropic receptor NMDA type subunit 2C)
- RPL19 (ribosomal protein L19)
- RPL8 (ribosomal protein L8)
- RBIS (ribosomal biogenesis factor)
- PTPRJ (protein tyrosine phosphatase receptor type J)
- DTNB (dystrobrevin beta)
- MACF1 (microtubule actin crosslinking factor 1)
- H2AZ2 (H2A.Z variant histone 2)
- TXNL4A (thioredoxin like 4A)
- FLNA (filamin A)
- RPL36A (ribosomal protein L36a)
- AMBP (alpha-1-microglobulin/bikunin precursor)
- SRP9 (signal recognition particle 9)
- CTSF (cathepsin F)
- MYH11 (myosin heavy chain 11)
- EDF1 (endothelial differentiation related factor 1)
- AOC1 (amine oxidase copper containing 1)
- MET (MET proto-oncogene, receptor tyrosine kinase)
- CDH12 (cadherin 12)
- SOBP (sine oculis binding protein homolog)
- AKR1B15 (aldo-keto reductase family 1 member B15)
- FKBP3 (FKBP prolyl isomerase 3)
- GAREM1 (GRB2 associated regulator of MAPK1 subtype 1)
- REEP5 (receptor accessory protein 5)
- TM4SF1 (transmembrane 4 L six family member 1)
- RO60 (Ro60, Y RNA binding protein)
- POLD4 (DNA polymerase delta 4, accessory subunit)
- GPC3 (glypican 3)
- RPL10A (ribosomal protein L10a)
- ZMYM4 (zinc finger MYM-type containing 4)
- SMO (smoothened, frizzled class receptor)
- MIF (macrophage migration inhibitory factor)
- ZNF83 (zinc finger protein 83)
- TAF10 (TATA-box binding protein associated factor 10)
- ID2 (inhibitor of DNA binding 2)
- SH3BGR (SH3 domain binding glutamate rich protein)
- RPS11 (ribosomal protein S11)
- RPL39 (ribosomal protein L39)
- ZNF532 (zinc finger protein 532)
- VXN (vexin)
- UNC119 (unc-119 lipid binding chaperone)
- RPL28 (ribosomal protein L28)
- RPS27A (ribosomal protein S27a)
- MASP2 (MBL associated serine protease 2)
- CT47A1 (cancer/testis antigen family 47 member A1)
- PRP4K (pre-mRNA processing factor kinase PRP4K)
- LMAN1 (lectin, mannose binding 1)
- RPL32 (ribosomal protein L32)
- CALU (calumenin)
- CYP3A7 (cytochrome P450 family 3 subfamily A member 7)
- SPINK1 (serine peptidase inhibitor Kazal type 1)
- NUCKS1 (nuclear casein kinase and cyclin dependent kinase substrate 1)
- SUMO1 (small ubiquitin like modifier 1)
- RPS20 (ribosomal protein S20)
- LYPLA1 (lysophospholipase 1)
- EEF1A1 (eukaryotic translation elongation factor 1 alpha 1)
- IQSEC3 (IQ motif and Sec7 domain ArfGEF 3)
- RPS5 (ribosomal protein S5)
- AC104781.1
- SPP2 (secreted phosphoprotein 2)
- COL4A1 (collagen type IV alpha 1 chain)
- PLA2G4B (phospholipase A2 group IVB)
- SERPINA1 (serpin family A member 1)
